MW Enzyme Metabolite Associations
Organism: Homo sapiens
Source: Harmonizome
Biomolecular interactions between metabolites and proteins curated from experimental studies

ASAH1, ASAH2 (Phytosphingosine)
HPRT1, PNP, SLC25A16 (Guanine; A 2-aminopurine carrying a 6-oxo substituent. (Chemical Entities of Biological Interest Ontology, CHEBI_16235))
SORD (Xylulose)
GGT1, GGT5, GGT6, GGT7, LTC4S (LTC4)
QPRT (Quinolinic acid; A pyridinedicarboxylic acid that is pyridine substituted by carboxy groups at positions 2 and 3. It is a metabolite of tryptophan. (Chemical Entities of Biological Interest Ontology, CHEBI_16675))
PDXK, PDXP (Pyridoxamine 5'-phosphate; A vitamin B6 phosphate that is the phosphoric ester derivative of pyridoxamine. (Chemical Entities of Biological Interest Ontology, CHEBI_18335))
ACSM1, ACSM2A, ACSM2B, ACSM4, ACSM5 (Butyric acid; A four-carbon straight-chain saturated fatty acid. (Chemical Entities of Biological Interest Ontology, CHEBI_30772))
AKR1C4, AKR1D1 (7alpha-Hydroxy-5beta-cholestan-3-one)
ACOT8, SLC27A5 (Chenodeoxycholic acid; A dihydroxy-5beta-cholanic acid that is (5beta)-cholan-24-oic acid substituted by hydroxy groups at positions 3 and 7 respectively. (Chemical Entities of Biological Interest Ontology, CHEBI_16755))
RRM1, RRM2, RRM2B (Trypanothione disulfide; Trypanothione disulfide is the oxidized form of N(1),N(8)-bis(glutathionyl)-spermidine from the insect-parasitic trypanosomatid Crithidia fasciculata. (Chemical Entities of Biological Interest Ontology, CHEBI_35490))
FADS1 (Arachidonyl-CoA)
PDXK, PDXP (Pyridoxal 5'-phosphate; The monophosphate ester obtained by condensation of phosphoric acid with the primary hydroxy group of pyridoxal. (Chemical Entities of Biological Interest Ontology, CHEBI_18405))
TMLHE (N-6-Trimethyllysine)
ALDH1B1, ALDH2, ALDH3A2, ALDH7A1, ALDH9A1, CYP27A1 (3alpha,7alpha-Dihydroxy-5beta-cholestan-26-al)
GGCT, GGT1, GGT5, GGT6, GGT7 ((5-L-Glutamyl)-L-amino acid)
ACAA1, ACAA2, EHHADH, HADHA, HADHB (3-Oxotetradecanoyl-CoA; A 3-oxo-fatty acyl-CoA that has formula C35H60N7O18P3S. (Chemical Entities of Biological Interest Ontology, CHEBI_28726))
APRT (5-Aminoimidazole-4-carboxamide; An aminoimidazole in which the amino group is at C-5 with a carboxamido group at C-4. (Chemical Entities of Biological Interest Ontology, CHEBI_2030))
HAL, UROC1 (Urocanic acid; An alpha,beta-unsaturated monocarboxylic acid that is prop-2-enoic acid substituted by a 1H-imidazol-4-yl group at position 3. It is a metabolite of hidtidine. (Chemical Entities of Biological Interest Ontology, CHEBI_27248))
ALDH1A1, ALDH1A2, ALDH1A3, AOX1 (9-cis-Retinoic acid; A retinoic acid in which the exocyclic double bonds have 7E,9Z,11E,13E geometry. (Chemical Entities of Biological Interest Ontology, CHEBI_50648))
CYP11B1, CYP11B2, CYP21A2, HSD3B1, HSD3B2 (17alpha,21-Dihydroxypregnenolone)
DPM1, DPM2, DPM3, GMDS, GMPPA, GMPPB (GDP-mannose)
AKR1D1, HSD11B1, HSD11B2 (Cortisone; A C21-steroid that is pregn-4-ene substituted by hydroxy groups at positions 17 and 21 and oxo group at positions 3, 11 and 20. (Chemical Entities of Biological Interest Ontology, CHEBI_16962))
ACP1, ACP5, ENPP1, FLAD1, RFK (FMN)
SRR (D-Serine; The R-enantiomer of serine. (Chemical Entities of Biological Interest Ontology, CHEBI_16523))
CMPK1, CMPK2, DCK, DCTD, NT5C1B-RDH14 (dCMP; A pyrimidine 2'-deoxyribonucleoside 5'-monophosphate having cytosine as the nucleobase. (Chemical Entities of Biological Interest Ontology, CHEBI_15918))
PDXK, PDXP (Pyridoxine; A hydroxymethylpyridine with hydroxymethyl groups at positions 4 and 5, a hydroxy group at position 3 and a methyl group at position 2. (Chemical Entities of Biological Interest Ontology, CHEBI_16709))
SORD (Uric acid; An oxopurine that is the final oxidation product of purine metabolism. (Chemical Entities of Biological Interest Ontology, CHEBI_27226))
PGM1, PGM2, PNP, UPP1, UPP2 (Ribose 1-phosphate)
MMAB (Cobamide coenzyme)
COMT, MAOA, MAOB, PNMT (Epinephrine)
